Organism: Homo sapiens
Source: miEAA, miRTarBase mature

microRNAs (52):
- hsa-miR-4443
- hsa-miR-361-3p
- hsa-miR-378a-5p
- hsa-miR-764
- hsa-miR-4755-5p
- hsa-miR-4292
- hsa-miR-4757-5p
- hsa-miR-3934-5p
- hsa-miR-186-3p
- hsa-miR-648
- hsa-miR-208a-5p
- hsa-miR-6738-5p
- hsa-miR-651-3p
- hsa-miR-5194
- hsa-miR-212-5p
- hsa-miR-650
- hsa-miR-19b-3p
- hsa-miR-1914-3p
- hsa-miR-208b-5p
- hsa-miR-136-5p
- hsa-miR-124-3p
- hsa-miR-2278
- hsa-miR-125a-3p
- hsa-miR-4446-5p
- hsa-miR-3612
- hsa-miR-4696
- hsa-miR-4635
- hsa-miR-6791-5p
- hsa-miR-6744-3p
- hsa-miR-5006-3p
- hsa-miR-6821-3p
- hsa-miR-615-5p
- hsa-miR-335-5p
- hsa-miR-6813-3p
- hsa-miR-640
- hsa-miR-6878-3p
- hsa-miR-3663-5p
- hsa-miR-6790-3p
- hsa-miR-2467-5p
- hsa-miR-4680-5p
- hsa-miR-595
- hsa-miR-4308
- hsa-miR-4802-5p
- hsa-miR-203b-3p
- hsa-miR-670-5p
- hsa-miR-1224-3p
- hsa-miR-24-3p
- hsa-miR-1252-5p
- hsa-miR-19a-3p
- hsa-miR-6131
- hsa-miR-7158-3p
- hsa-miR-6778-3p

microRNA set: FBLIM1
